# middle ear adenoma

Organism: Homo sapiens
Source: Harmonizome dataset DISEASES Text-mining Gene-Disease Association Evidence Scores
Set type: disease
Association: gene-disease associations from automated text-mining of biomedical literature
Measurement: association by text-mining

Genes (19):
- ENO2 (enolase 2)
- PPY (pancreatic polypeptide)
- KRT7 (keratin 7)
- KRT5 (keratin 5)
- HSD11B2 (hydroxysteroid 11-beta dehydrogenase 2)
- PYY (peptide YY)
- LYZ (lysozyme)
- SYP (synaptophysin)
- PDYN (prodynorphin)
- NTS (neurotensin)
- KRT19 (keratin 19)
- GRP (gastrin releasing peptide)
- CALCA (calcitonin related polypeptide alpha)
- GCG (glucagon)
- CCK (cholecystokinin)
- NPY (neuropeptide Y)
- B3GAT1 (beta-1,3-glucuronyltransferase 1)
- CHGA (chromogranin A)
- POMC (proopiomelanocortin)
